Organism: Homo sapiens
Source: Harmonizome dataset TargetScan Predicted Nonconserved microRNA Targets
Set type: microRNA
Association: target gene-microRNA associations predicted using nonconserved miRNA seed sequences
Measurement: association by computational motif search

Genes (201):
SMCHD1 WDR35 PLPP5 PRKN ABCC9 PSG11 LRP2BP MFN1 PSG6 CYP2U1 IFI44L ZNF736 IDNK MATN3 CUX1 HS3ST1 KRTAP19-3 RPS4Y1 IL26 STEAP2 MEDAG PSG2 PSG9 MTRR HEMK2
RBKS UTS2 EVC2 WBP4 STX18 FHL5 ACOX3 MLYCD JRKL FMR1 PPHLN1 KRTAP3-1 ANKRD42 NAP1L2 OR12D3 ZNF716 IFITM10 FN3KRP SLC26A2 MBD2 CARINH KLHL15 ZC3HAV1L ZNF721 NCOA4
PSG1 MYO5B ZNF684 MS4A10 SEMA4C CEACAM8 KCTD4 NFYA ALS2CL C10orf71 SENP1 CIMIP6 TRPM8 HSPBAP1 PNP XG SPTSSB STK32B BCL11A CCPG1 FOXL2NB KAT14 PTCD3 TSEN34 ABCA5
TIMM29 CDC23 NME4 IFT81 ADGRF1 SLC4A7 AQP5 TSPAN12 CDHR1 ERI1 GRM1 ABCC3 PPIL1 ZNF468 PFKM GOLGA6D SNX3 GOLGA6B ZNF718 PEX26 ARSD GOLGA6C GOLGA6A CUL3 NDFIP1
SLC36A1 ALG1 PHF11 GPR39 TXK CSF1 MAP3K21 KRTAP2-3 TKTL2 CLUL1 CGGBP1 ABCD3 RFTN1 C2orf15 MDFIC ZNF81 KCNK17 EDIL3 STARD8 CPXM2 KDELR3 FKRP COX8C IFNA2 ATG5
ABCB7 MRPL35 TAF4B ATPAF1 RBFOX2 MYO9B TCF21 DYNC1LI1 ZNF678 SLC34A1 PCARE ZPLD1 PDE4DIP TRIM23 SNX31 SF3B3 SLC16A10 HABP2 PCDH7 ARID2 LIN52 CDKL2 IL15 UBA3 PIGM
UPP2 EPS15 SYPL1 PRUNE2 SCN3A TRIM68 KRCC1 GNA12 STC2 NALF1 KRTAP26-1 NSUN5 BRD9 FBXO16 GNPTAB ATXN10 MAPKAP1 RASA1 TRIM2 DUT TSHR VPS35 ACO1 GABRR1 NANOS1
ANKRD66 RAD51B BTAF1 SPRYD4 ZNF780A ECM2 PRKRA ST7L ZNF74 ZNF614 ZNF320 HBS1L MPP7 ZNF804A CNDP2 NIBAN3 ANGPT2 RBBP8 METTL15 ZNF680 TCL1B DIPK2B PTGER2 MC2R PARP8
DBT

Set: hsa-miR-19a
microRNA 19a. microRNAs (miRNAs) are short (20-24 nt) non-coding RNAs that are involved in post-transcriptional regulation of gene expression in multicellular organisms by affecting both the stability and translation of mRNAs. miRNAs are transcribed by RNA polymerase II as part of capped and polyadenylated primary transcripts (pri-miRNAs) that can be either protein-coding or non-coding. The primary transcript is cleaved by the Drosha ribonuclease III enzyme to produce an approximately 70-nt stem-loop precursor miRNA (pre-miRNA), which is further cleaved by the cytoplasmic Dicer ribonuclease to generate the mature miRNA and antisense miRNA star (miRNA*) products. The mature miRNA is incorporated into a RNA-induced silencing complex (RISC), which recognizes target mRNAs through imperfect base pairing with the miRNA and most commonly results in translational inhibition or destabilization of the target mRNA. The RefSeq represents the predicted microRNA stem-loop. [provided by RefSeq, Sep 2009] (NCBI Entrez Gene Database, 406979)
Link: http://www.targetscan.org/cgi-bin/targetscan/vert_70/targetscan.cgi?mirg=hsa-miR-19a
